# negative regulation of macrophage differentiation

Organism: Homo sapiens
Source: Gene Ontology annotations
Aspect: biological process
Evidence codes: IDA direct assay; IEA electronic annotation; IMP mutant phenotype; ISS sequence or structural similarity; TAS traceable author statement

Any process that stops, prevents, or reduces the frequency, rate or extent of macrophage differentiation.

Genes annotated directly (8):
- PTPN2 (protein tyrosine phosphatase non-receptor type 2): involved in, ISS
- C1QC (complement C1q C chain): involved in, IDA PMID:10961870
- TAOK3 (TAO kinase 3): involved in, ISS; IEA
- QKI (QKI, KH domain containing RNA binding): involved in, IDA PMID:22398723
- ADIPOQ (adiponectin, C1Q and collagen domain containing): involved in, IDA PMID:10961870
- INHA (inhibin subunit alpha): involved in, TAS PMID:12456957
- MIR486-1 (microRNA 486-1): involved in, IMP PMID:25857263
- INHBA (inhibin subunit beta A): involved in, TAS PMID:12456957

Identifier: GO:0045650
Synonyms: down regulation of macrophage differentiation; down-regulation of macrophage differentiation; downregulation of macrophage differentiation
Parent terms: is a negative regulation of myeloid leukocyte differentiation; is a regulation of macrophage differentiation
Regulates: negatively regulates macrophage differentiation
